Organism: Homo sapiens
Source: DSigDB
Evidence: kinase inhibitor profiling, MRC panel

Targets (9):
- RPS6KA1 (ribosomal protein S6 kinase A1): 12.0% of control activity at 100.00uM
- RPS6KB1 (ribosomal protein S6 kinase B1): 13.0% of control activity at 100.00uM
- PIM1 (Pim-1 proto-oncogene, serine/threonine kinase): 7.0% of control activity at 100.00uM
- PKN2 (protein kinase N2): 15.0% of control activity at 10.00uM; 1.0% of control activity at 100.00uM
- CDK2 (cyclin dependent kinase 2): 13.0% of control activity at 100.00uM
- RPS6KA5 (ribosomal protein S6 kinase A5): 11.0% of control activity at 100.00uM
- PIM3 (Pim-3 proto-oncogene, serine/threonine kinase): 7.0% of control activity at 100.00uM
- ROCK2 (Rho associated coiled-coil containing protein kinase 2): 6.0% of control activity at 100.00uM
- BRSK2 (BR serine/threonine kinase 2): 2.0% of control activity at 100.00uM

Compound: ML-9, Hydrochloride
